Organism: Homo sapiens
Source: Harmonizome dataset WikiPathways Pathways 2024
Set type: pathway
Association: protein-pathway associations from curated pathways
Measurement: association by literature curation

Genes (43):
- AGT (angiotensinogen)
- AKT1 (AKT serine/threonine kinase 1)
- BAD (BCL2 associated agonist of cell death)
- BCL2L1 (BCL2 like 1)
- CREBBP (CREB binding lysine acetyltransferase)
- CRP (C-reactive protein)
- GAB1 (GRB2 associated binding protein 1)
- GRB2 (growth factor receptor bound protein 2)
- GSK3B (glycogen synthase kinase 3 beta)
- HCK (HCK proto-oncogene, Src family tyrosine kinase)
- HDAC1 (histone deacetylase 1)
- IL6 (interleukin 6)
- IL6R (interleukin 6 receptor)
- IL6ST (interleukin 6 cytokine family signal transducer)
- IRF1 (interferon regulatory factor 1)
- JAK1 (Janus kinase 1)
- JAK2 (Janus kinase 2)
- JUNB (JunB proto-oncogene, AP-1 transcription factor subunit)
- MAP2K1 (mitogen-activated protein kinase kinase 1)
- MAP2K2 (mitogen-activated protein kinase kinase 2)
- MAP2K4 (mitogen-activated protein kinase kinase 4)
- MAP3K7 (mitogen-activated protein kinase kinase kinase 7)
- MAPK1 (mitogen-activated protein kinase 1)
- MAPK3 (mitogen-activated protein kinase 3)
- NCOA1 (nuclear receptor coactivator 1)
- NLK (nemo like kinase)
- NR2F6 (nuclear receptor subfamily 2 group F member 6)
- PIK3R1 (phosphoinositide-3-kinase regulatory subunit 1)
- PIK3R2 (phosphoinositide-3-kinase regulatory subunit 2)
- PRDM1 (PR/SET domain 1)
- PRKCD (protein kinase C delta)
- PTPN11 (protein tyrosine phosphatase non-receptor type 11)
- RAC1 (Rac family small GTPase 1)
- RPS6KB1 (ribosomal protein S6 kinase B1)
- SHC1 (SHC adaptor protein 1)
- SOCS3 (suppressor of cytokine signaling 3)
- SOS1 (SOS Ras/Rac guanine nucleotide exchange factor 1)
- STAT1 (signal transducer and activator of transcription 1)
- STAT3 (signal transducer and activator of transcription 3)
- TIMP1 (TIMP metallopeptidase inhibitor 1)
- TYK2 (tyrosine kinase 2)
- VAV1 (vav guanine nucleotide exchange factor 1)
- VIP (vasoactive intestinal peptide)

Gene list: IL6 signaling
Link: https://www.wikipathways.org/pathways/WP364.html
